Organism: Homo sapiens
Source: Enrichr library ARCHS4 TFs Coexp
Set type: genes whose expression correlates most with the named gene across public RNA-seq samples
Resource: http://amp.pharm.mssm.edu/archs4

Genes (299):
AC016712.1, AC073065.3, AC083899.1, AC110926.4, AC144530.1, AC156455.2, ACOXL, ADAM29, ADNP, AFG2A, AFMID, AL365202.1, ALG14, AMZ2P1, ANKRD10, ANKRD40, AP006285.1, AP006285.2, AP4S1, APOOL, ARID2, ARL17B, ARMC1, ASB18, ASPA,
ATP8A2P2, ATPSCKMT, BCDIN3D, BCL10, BNIP3P28, BRD3, BROX, C10orf95, C1orf146, C1orf210, C2orf76, C2orf81, C2orf92, C6orf62, CA5A, CACUL1, CAMKK1, CARMIL1, CBLN4, CBR4, CCDC77, CDKAL1, CDKL1, CFC1B, CGRRF1,
CIBAR1P2, CINP, CIROZ, COX18, CSNK1A1, CTC-281F24.3, CTD-2272G21.2, CTD-2521M24.4, CTD-2547L16.3, CYB5R5, CYCSP35, DAAM1, DAPL1, DERL2, DMAC2L, DNAJC16, DNLZ, DNMT3A, DPYSL2, EFNA5, EFR3B, EHBP1, EIF1AXP1, EIF4BP5, EIF4E,
EPS15P1, ETFRF1, ETNK1, FAM171B, FAM221A, FAM227B, FAM76A, FBXL20, FBXO48, FITM2, FOXL2NB, FOXP2, GALR1, GIPR, GPLD1, GPR173, GPRASP2, GRK4, GTF2A2, HARBI1, HCAR1, HDX, HMGN1P14, HSPE1-MOB4, HYKK,
IAH1, IFT80, IL20RA, ING3, INO80C, INTS6, IRF2BP2, KB-1980E6.2, KCNG4, KCNJ2, KCTD19, KIR3DX1, KMT2C, LCLAT1, LCTL, LINC02210, LLNLF-187D8.1, LPIN3, LRRC74B, LRTM1, LSM12, LYRM1, LYRM4, MAP3K13, MAPK1IP1L,
MAPRE2, MARCHF6, MARCKSL1P2, MARVELD2, MAS1, MOGAT3, MORF4L1, MORN3, MRPS17P1, MRPS9, MTHFD2P1, MYCBPAP, MYO3B, NDUFB4P2, NEK8, NHLRC3, NIFKP4, NPFFR1, NR0B1, NSF, NUGGC, NUP43, NXF1, OR7D2, OSGEP,
OTUD3, P2RX4, PAAF1, PAFAH1B2, PAN3, PAQR7, PCBD2, PCDHA10, PCDHA9, PCDHB1, PCDHGA6, PCDHGA8, PDCD6IPP2, PDE11A, PDZPH1P, PGBD4, PKD1L2, PPP1CB, PTEN, PTENP1, RAB22A, RAB3C, RAD52, RALGAPA1, RANBP17,
RAP2B, RBBP4, RBBP4P1, RBBP4P5, RGS20, RGSL1, RHD, RNF222, RO60, RP1-296G17.3, RP11-113D6.10, RP11-15G8.1, RP11-193H5.7, RP11-229P13.2, RP11-266L9.1, RP11-307A17.2, RP11-310A13.2, RP11-325E14.2, RP11-33B1.1, RP11-354K4.1, RP11-358L22.2, RP11-386I23.1, RP11-411B10.4, RP11-43P5.1, RP11-460G11.2,
RP11-551L14.4, RP11-568K15.1, RP11-617J18.1, RP11-64D22.1, RP11-709A23.2, RP11-724O16.1, RP11-74M13.4, RP11-809N15.3, RP5-1000K24.2, RP5-1198O20.5, RPS2P45, RSKR, RSPH14, SAMD8, SAR1A, SDHCP4, SENP5, SERAC1, SERF1A, SERTAD4BP, SGCE, SHOX, SLC22A11, SLC25A5P4, SLC60A1,
SLX4IP, SORBS2, SPATA17, SPMIP11, SPRYD4, SRARP, SRSF6, SST, STPG1, STRN3, SUGT1, SUZ12P1, SYT14, TBC1D24, TBL1XR1, TFAP4, THAP5, TLCD2, TMEM213, TMEM68, TOR1AIP2, TRIM13, TRIM72, TRIM73, TSPYL1,
TVP23C, UBE2B, UBE2G2, USHBP1, VENTXP4, VN1R2, VPS45, WDR20, XKR5, XPNPEP3, XRRA1, ZBTB25, ZBTB8A, ZBTB8B, ZDHHC15, ZDHHC8BP, ZNF2, ZNF214, ZNF320, ZNF333, ZNF382, ZNF426, ZNF431, ZNF443, ZNF486,
ZNF506, ZNF511, ZNF527, ZNF568, ZNF570, ZNF611, ZNF626, ZNF66, ZNF665, ZNF674, ZNF7, ZNF70, ZNF713, ZNF714, ZNF737, ZNF766, ZNF8, ZNF814, ZNF835, ZNF850, ZNF891, ZNF969P, ZNF99, ZSWIM1

Set: ZNF284 human tf ARCHS4 coexpression
